# GOBP_POSITIVE_REGULATION_OF_ANOIKIS

Organism: Homo sapiens
Source: MSigDB 2026.2.Hs, GO biological process

positive regulation of anoikis

Members (6):
BRMS1 CRYBA1 MYBBP1A PTRH2 SIK1 TLE5

Exact source: GO:2000210
